familial adenomatous polyposis 4
Homo sapiens, Alliance of Genome Resources disease annotations

A familial adenomatous polyposis characterized by the development of multiple colonic adenomas in adulthood, often with progression to colorectal cancer and that has material basis in compound heterozygous mutation in the MSH3 gene on chromosome 5q11.

Identifier: DOID:0080412
Synonyms: FAP4; MSH3-RELATED ATTENUATED FAMILIAL ADENOMATOUS POLYPOSIS
Parent terms: is a familial adenomatous polyposis; is a autosomal recessive disease
Evidence codes: IAGP association of genotype and phenotype

Associated genes (1):
- MSH3 (mutS homolog 3): implicated, IAGP
